# CAPZB

Organism: Homo sapiens
Source: miEAA, NPInter mature

microRNAs (104):
hsa-miR-100-3p, hsa-miR-1206, hsa-miR-1265, hsa-miR-1266-5p, hsa-miR-1277-3p, hsa-miR-128-3p, hsa-miR-1283, hsa-miR-129-2-3p, hsa-miR-1290, hsa-miR-1297, hsa-miR-1301-3p, hsa-miR-1304-5p, hsa-miR-130b-3p, hsa-miR-1322, hsa-miR-140-3p, hsa-miR-145-3p, hsa-miR-147b-3p, hsa-miR-150-3p, hsa-miR-185-3p, hsa-miR-1915-3p, hsa-miR-197-3p, hsa-miR-19a-3p, hsa-miR-19b-1-5p, hsa-miR-19b-2-5p, hsa-miR-21-3p,
hsa-miR-2114-3p, hsa-miR-2116-3p, hsa-miR-2117, hsa-miR-22-3p, hsa-miR-2278, hsa-miR-24-2-5p, hsa-miR-26a-2-3p, hsa-miR-26b-3p, hsa-miR-298, hsa-miR-3064-3p, hsa-miR-3065-3p, hsa-miR-30a-3p, hsa-miR-30e-3p, hsa-miR-3129-5p, hsa-miR-3139, hsa-miR-3155a, hsa-miR-3163, hsa-miR-3171, hsa-miR-3180-3p, hsa-miR-3183, hsa-miR-3188, hsa-miR-3197, hsa-miR-3198, hsa-miR-324-3p, hsa-miR-328-3p,
hsa-miR-329-3p, hsa-miR-339-5p, hsa-miR-33a-3p, hsa-miR-33b-3p, hsa-miR-362-3p, hsa-miR-376a-3p, hsa-miR-376a-5p, hsa-miR-376b-3p, hsa-miR-376c-3p, hsa-miR-377-3p, hsa-miR-384, hsa-miR-3934-5p, hsa-miR-4270, hsa-miR-4282, hsa-miR-4283, hsa-miR-4284, hsa-miR-4306, hsa-miR-4307, hsa-miR-4328, hsa-miR-4465, hsa-miR-450b-3p, hsa-miR-4644, hsa-miR-484, hsa-miR-485-3p, hsa-miR-495-3p,
hsa-miR-501-3p, hsa-miR-513a-3p, hsa-miR-513c-5p, hsa-miR-514b-3p, hsa-miR-5195-3p, hsa-miR-520d-3p, hsa-miR-524-3p, hsa-miR-526b-3p, hsa-miR-539-3p, hsa-miR-541-3p, hsa-miR-548d-3p, hsa-miR-548l, hsa-miR-548x-3p, hsa-miR-570-3p, hsa-miR-576-3p, hsa-miR-587, hsa-miR-590-3p, hsa-miR-595, hsa-miR-603, hsa-miR-644a, hsa-miR-650, hsa-miR-652-3p, hsa-miR-6835-3p, hsa-miR-6884-5p, hsa-miR-7-1-3p,
hsa-miR-7-2-3p, hsa-miR-765, hsa-miR-9-3p, hsa-miR-942-5p
